Organism: Homo sapiens
Source: Enrichr library Orphanet Augmented 2021
Set type: genes associated with a disease
Resource: http://www.orphadata.org/

Genes (101):
- ACADM (acyl-CoA dehydrogenase medium chain)
- ACAT1 (acetyl-CoA acetyltransferase 1)
- ADH5 (alcohol dehydrogenase 5 (class III), chi polypeptide)
- ADSL (adenylosuccinate lyase)
- ALDH9A1 (aldehyde dehydrogenase 9 family member A1)
- ATP5F1A (ATP synthase F1 subunit alpha)
- ATP5F1C (ATP synthase F1 subunit gamma)
- ATP5MC3 (ATP synthase membrane subunit c locus 3)
- ATP5PB (ATP synthase peripheral stalk-membrane subunit b)
- ATP5PD (ATP synthase peripheral stalk subunit d)
- ATP5PF (ATP synthase peripheral stalk subunit F6)
- ATP5PO (ATP synthase peripheral stalk subunit OSCP)
- C11orf58 (chromosome 11 open reading frame 58)
- CISD1 (CDGSH iron sulfur domain 1)
- COPS3 (COP9 signalosome subunit 3)
- COPS4 (COP9 signalosome subunit 4)
- COQ3 (coenzyme Q3, methyltransferase)
- COQ5 (coenzyme Q5, methyltransferase)
- COX16 (cytochrome c oxidase assembly factor COX16)
- COX7A2 (cytochrome c oxidase subunit 7A2)
- COX7C (cytochrome c oxidase subunit 7C)
- COXFA4 (cytochrome c oxidase associated subunit FA4)
- DLD (dihydrolipoamide dehydrogenase)
- DNAJC19 (DnaJ heat shock protein family (Hsp40) member C19)
- DRG1 (developmentally regulated GTP binding protein 1)
- EIF2B3 (eukaryotic translation initiation factor 2B subunit gamma)
- EIF3M (eukaryotic translation initiation factor 3 subunit M)
- ELP6 (elongator acetyltransferase complex subunit 6)
- EMC4 (ER membrane protein complex subunit 4)
- EXOSC7 (exosome component 7)
- FKBP3 (FKBP prolyl isomerase 3)
- GPN3 (GPN-loop GTPase 3)
- HIGD1A (HIG1 hypoxia inducible domain family member 1A)
- HIKESHI (heat shock protein nuclear import factor hikeshi)
- IMMT (inner membrane mitochondrial protein)
- LSM3 (LSM3 homolog, U6 small nuclear RNA and mRNA degradation associated)
- MDH1 (malate dehydrogenase 1)
- METTL5 (methyltransferase 5, N6-adenosine)
- MMADHC (metabolism of cobalamin associated D)
- MRPL22 (mitochondrial ribosomal protein L22)
- MRPL3 (mitochondrial ribosomal protein L3)
- MRPL39 (mitochondrial ribosomal protein L39)
- MRPL46 (mitochondrial ribosomal protein L46)
- MRPL51 (mitochondrial ribosomal protein L51)
- MRPS10 (mitochondrial ribosomal protein S10)
- MRPS14 (mitochondrial ribosomal protein S14)
- MRPS15 (mitochondrial ribosomal protein S15)
- MRPS16 (mitochondrial ribosomal protein S16)
- MRPS17 (mitochondrial ribosomal protein S17)
- MRPS18C (mitochondrial ribosomal protein S18C)
- MRPS22 (mitochondrial ribosomal protein S22)
- MRPS27 (mitochondrial ribosomal protein S27)
- MRPS28 (mitochondrial ribosomal protein S28)
- MRPS33 (mitochondrial ribosomal protein S33)
- MRPS7 (mitochondrial ribosomal protein S7)
- MRPS9 (mitochondrial ribosomal protein S9)
- MRS2 (magnesium transporter MRS2)
- MTCH2 (mitochondrial carrier 2)
- NDUFA12 (NADH:ubiquinone oxidoreductase subunit A12)
- NDUFA6 (NADH:ubiquinone oxidoreductase subunit A6)
- NDUFAB1 (NADH:ubiquinone oxidoreductase subunit AB1)
- NDUFB3 (NADH:ubiquinone oxidoreductase subunit B3)
- NDUFB5 (NADH:ubiquinone oxidoreductase subunit B5)
- NDUFB6 (NADH:ubiquinone oxidoreductase subunit B6)
- NDUFC1 (NADH:ubiquinone oxidoreductase subunit C1)
- NDUFS2 (NADH:ubiquinone oxidoreductase core subunit S2)
- NDUFS4 (NADH:ubiquinone oxidoreductase subunit S4)
- NDUFS5 (NADH:ubiquinone oxidoreductase subunit S5)
- NDUFV2 (NADH:ubiquinone oxidoreductase core subunit V2)
- NEDD8 (NEDD8 ubiquitin like modifier)
- NFU1 (NFU1 iron-sulfur cluster scaffold)
- PCCB (propionyl-CoA carboxylase subunit beta)
- PDHA1 (pyruvate dehydrogenase E1 subunit alpha 1)
- PDHB (pyruvate dehydrogenase E1 subunit beta)
- PMPCB (peptidase, mitochondrial processing subunit beta)
- PRDX3 (peroxiredoxin 3)
- PSMA2 (proteasome 20S subunit alpha 2)
- PSMA3 (proteasome 20S subunit alpha 3)
- PSMA4 (proteasome 20S subunit alpha 4)
- PSMB1 (proteasome 20S subunit beta 1)
- PSMB6 (proteasome 20S subunit beta 6)
- RNF7 (ring finger protein 7)
- RTRAF (RNA transcription, translation and transport factor)
- SAMM50 (SAMM50 sorting and assembly machinery component)
- SARNP (SAP domain containing ribonucleoprotein)
- SLIRP (SRA stem-loop interacting RNA binding protein)
- SNRPD3 (small nuclear ribonucleoprotein D3 polypeptide)
- SSBP1 (single stranded DNA binding protein 1)
- SUCLA2 (succinate-CoA ligase ADP-forming subunit beta)
- SUCLG1 (succinate-CoA ligase GDP/ADP-forming subunit alpha)
- TIMM17A (translocase of inner mitochondrial membrane 17A)
- TIMM21 (translocase of inner mitochondrial membrane 21)
- TIMM8B (translocase of inner mitochondrial membrane 8 homolog B)
- TIMMDC1 (translocase of inner mitochondrial membrane domain containing 1)
- TMEM14B (transmembrane protein 14B)
- TTC1 (tetratricopeptide repeat domain 1)
- UQCRC2 (ubiquinol-cytochrome c reductase core protein 2)
- UTP11 (UTP11 small subunit processome component)
- VDAC2 (voltage dependent anion channel 2)
- VDAC3 (voltage dependent anion channel 3)
- VTA1 (vesicle trafficking 1)

Set: Pyruvate dehydrogenase E1-beta deficiency ORPHA:255138
